PIK3R1
Homo sapiens, Harmonizome dataset Hub Proteins Protein-Protein Interactions

phosphoinositide-3-kinase, regulatory subunit 1 (alpha). Phosphatidylinositol 3-kinase phosphorylates the inositol ring of phosphatidylinositol at the 3-prime position. The enzyme comprises a 110 kD catalytic subunit and a regulatory subunit of either 85, 55, or 50 kD. This gene encodes the 85 kD regulatory subunit. Phosphatidylinositol 3-kinase plays an important role in the metabolic actions of insulin, and a mutation in this gene has been associated with insulin resistance. Alternative splicing of this gene results in four transcript variants encoding different isoforms. [provided by RefSeq, Jun 2011] (NCBI Entrez Gene Database, 5295)

Link: http://www.ncbi.nlm.nih.gov/gene/5295
Set type: hub protein
Association: protein-hub protein associations from aggregated protein-protein interaction data
Measurement: association by data aggregation

Genes (289):
ABCG5, ABL1, ABL2, ADAM12, AGAP2, AIRE, AKAP6, AKT1, ALK, ANK3, APOL5, AR, ARAF, ARHGAP1, ARHGAP17, ARHGAP32, ARHGEF11, ASAP1, ASAP2, AXL, BCAR1, BCR, BICRA, BRCA1, BRD4,
BRD7, BRPF3, BTK, CASP8, CAST, CBL, CBLB, CCL5, CCR2, CD19, CD22, CD28, CD2AP, CD3E, CD4, CD40, CD5, CD7, CDC27, CDC42, CDH2, CHAF1A, CHRNA7, CKAP5, CRK,
CRKL, CSDC2, CSDE1, CSF1, CSF1R, CSF2RA, CSNK1D, CSNK2A1, CSNK2A2, CTLA4, CTNNB1, DAB2, DAG1, DARS1, DLG1, DLGAP1, DLGAP2, DLGAP3, DLGAP4, DLX4, DNM1, DOCK3, DOK1, DTNBP1, DUSP15,
ECT2, EEF1D, EFS, EGFR, EIF4G2, ELK3, EPHA2, EPOR, EPX, ERAS, ERBB2, ERBB3, ESR1, EXTL3, EZR, FANCA, FASLG, FCGR2A, FES, FGFR1, FGFR2, FLACC1, FLNA, FLNB, FLNC,
FLT1, FLT3, FLT4, FOXH1, FYN, GAB1, GAB2, GAB3, GAB4, GABBR1, GABRA3, GHR, GNAI1, GNAI2, GNAI3, GNAQ, GOLGA3, GRB2, GTF2H1, HCK, HCST, HGS, HRAS, ICOS, ID4,
IFNAR1, IGF1R, IL13, IL1R1, IL1RAP, IL2RB, IL2RG, IL6ST, IL7R, INPP4A, INPP5D, INPPL1, INSR, INSRR, IRS1, IRS2, IRS4, ITK, JAK1, JAK2, JAK3, KDR, KHDRBS1, KIF13A, KIT,
KLRK1, KRAS, LAPTM4B, LAT, LCK, LCP2, LIG3, LTK, MAP4, MAP4K1, MAPK8, MED28, MEPE, MERTK, MET, MME, MRAS, MST1R, MYD88, MYLK, MYRIP, NELFB, NFKBIA, NME2, NPM1,
NR5A1, NRAS, NTRK1, NTRK2, NUP85, PALM2AKAP2, PCBP2, PDE6G, PDGFRA, PDGFRB, PDIA2, PDK1, PDPK1, PEBP1, PECAM1, PFN1, PHACTR2, PIK3AP1, PIK3C2B, PIK3CA, PIK3CB, PIK3CD, PIK3R1, PLCG2, POLR1B,
PPFIA3, PPM1A, PRKCE, PRKCQ, PRKCZ, PRKD1, PSEN1, PSMB5, PTK2, PTK2B, PTPN11, PTPN4, PTPN6, PXN, RAB5A, RAC1, RAC2, RAC3, RAPGEF1, RASA1, RB1, RET, RHOG, RPL13, RRAS,
RRAS2, RXRA, SCG2, SEPTIN2, SH3GL1, SH3KBP1, SHANK2, SHANK3, SHB, SHC1, SIRPA, SLC23A1, SLC24A1, SLC9A2, SNX17, SNX8, SOCS1, SOCS6, SOCS7, SOS1, SOS2, SPEN, SRC, SSTR2, SUV39H2,
SYK, SYN1, SYNJ2, TEC, TEK, TFG, TGDS, TGFBR1, TGFBR2, TGOLN2, TIE1, TIRAP, TLN1, TLR2, TLR3, TLR5, TOM1L1, TPSAB1, TPSB2, TPX2, TRAT1, TSHR, TUB, TUBA1B, TUBG1,
TULP4, TXK, TYK2, TYRO3, UBC, VAV1, VAV3, VPS13A, WAS, WASF3, WBP11, YWHAG, ZAP70, ZC4H2
